folic acid binding
Mus musculus, Gene Ontology annotations

Binding to folic acid, pteroylglutamic acid. Folic acid is widely distributed as a member of the vitamin B complex and is essential for the synthesis of purine and pyrimidines.

Identifier: GO:0005542
Synonyms: folate binding; vitamin B9 binding; vitamin M binding
Parent terms: is a vitamin binding; is a carboxylic acid binding; is a modified amino acid binding; is a heterocyclic compound binding
Aspect: molecular function
Evidence codes: IBA biological aspect of ancestor; IEA electronic annotation; IMP mutant phenotype; ISO sequence orthology; ISS sequence or structural similarity; TAS traceable author statement

Genes annotated directly (5):
- Folr1 (folate receptor alpha): enables, TAS PMID:11111049; ISS; IEA; ISO
- Folr2 (folate receptor beta): enables, TAS PMID:11111049; ISS; IEA; ISO
- Ftcd (formiminotransferase cyclodeaminase): enables, IEA
- Slc19a1 (solute carrier family 19 (folate transporter), member 1): enables, IBA; ISO; IEA
- Uros (uroporphyrinogen III synthase): enables, ISO; IEA

Genes annotated directly: enables, ISO (8):
Sardh, Mtr, Gnmt, Mthfsl, Dmgdh, Tyms, Mthfs, Dhfr

Shown not to apply (1):
- Izumo1r (IZUMO1 receptor, JUNO): enables, IMP PMID:24739963
